Organism: Homo sapiens
Source: Enrichr library DisGeNET
Set type: genes associated with a disease
Resource: https://www.disgenet.org

Genes (32):
ALDH1L1 APOE ARSA C9orf72 COMT CYP27A1 DAOA DISC1 DISC2 DRD2 DRD3 EIF2B1 EIF2B2 EIF2B3 EIF2B4 EIF2B5 GABRB3 HTR2A HTR6 JPH3 MAPT NRG1 NRG3 PAH PPP2R2B
PRNP PVALB SLC2A2 SLC6A4 SNCA SNCB TOB2

Gene list: Delusions
